Organism: Homo sapiens
Source: Harmonizome
Protein domains predicted for gene products based on sequence similarity to known domain signatures

Fumarase/histidase, N-terminal: ADSL, ASL, FH, HAL
Ectonucleotide pyrophosphatase/phosphodiesterase family member 3: ENPP3
Mitochondrial Rho GTPase 2: RHOT2
DNA polymerase epsilon catalytic subunit: POLE
Lipid phosphate phosphatase-related protein type 1: PLPPR1
Actin-related protein 1 family: ACTR1A, ACTR1B
Adenylate kinase 4, mitochondrial: LOC100507855
SH3 domain-containing protein 19: SH3D19
Dishevelled-1: DVL1
Ribosomal protein S32, mitochondrial: MRPL42
Heat shock transcription factor, X-linked: HSFX2
Retinoblastoma protein family: RB1, RBL1, RBL2
Proline-rich nuclear receptor coactivator 2: PNRC2
E3 SUMO-protein ligase PIAS3: PIAS3
Uncharacterised domain UPF0066: TRMO
Lipopolysaccharide kinase: TP53RK
Glyceraldehyde-3-phosphate dehydrogenase, type I: GAPDH, GAPDHS
Gastric H+/K+-transporter P-type ATPase, N-terminal: ATP4A
Cytochrome b561/ferric reductase transmembrane: CYB561, CYB561A3, CYB561D1, CYB561D2, CYBRD1, FRRS1
UTP--glucose-1-phosphate uridylyltransferase family: UAP1, UAP1L1, UGP2
Regulator of cell cycle RGCC: RGCC
Transmembrane protein 98: TMEM98
Peroxisome assembly protein 12: PEX12
Ribosomal protein S14, conserved site: RPS29
Ribosomal protein L35, mitochondrial: MRPL35
Adaptor protein complex AP-1, gamma subunit: AP1G1, AP1G2
Ezrin/radixin/moesin, C-terminal: EZR, MSN, NF2, RDX
RNA binding activity-knot of a chromodomain: ARID4A, ARID4B, KAT5, KAT8, MORF4L1, MSL3
Platelet-derived growth factor receptor alpha: PDGFRA
Arginine N-methyltransferase 2-like domain: GAMT

Collection: InterPro Predicted Protein Domain Annotations
